# citrate transport

Organism: Canis lupus familiaris
Source: Gene Ontology annotations
Aspect: biological process
Evidence codes: IBA biological aspect of ancestor; IEA electronic annotation

The directed movement of citrate, 2-hydroxy-1,2,3-propanetricarboxylate, into, out of or within a cell, or between cells, by means of some agent such as a transporter or pore.

Genes annotated directly (4):
- SLC13A2 (solute carrier family 13 member 2): involved in, IEA
- SLC13A5 (solute carrier family 13 member 5): involved in, IBA; IEA
- SFXN5 (sideroflexin 5): involved in, IEA
- SLC13A3 (solute carrier family 13 member 3): involved in, IEA

Further genes annotated to more specific terms (1):
SLC25A1

Identifier: GO:0015746
Parent terms: is a tricarboxylic acid transport
Child terms with annotated genes: mitochondrial citrate transmembrane transport (1)
